GO term: myeloid leukocyte activation
Species: Homo sapiens
Database: Gene Ontology annotations
Description: A change in the morphology or behavior of a myeloid leukocyte resulting from exposure to an activating factor such as a cellular or soluble ligand.
Identifier: GO:0002274
Synonyms: myeloid leucocyte activation
Parent terms: is a leukocyte activation
Child terms with annotated genes: myeloid dendritic cell activation (14); myeloid cell activation involved in immune response (56); granulocyte activation (32); macrophage activation (55); monocyte activation (11); mast cell activation (25)
Aspect: biological process
Evidence codes: IDA direct assay; IEA electronic annotation

Genes annotated directly (1):
- TYROBP (transmembrane immune signaling adaptor TYROBP): involved in, IDA PMID:10604985; IEA

Further genes annotated to more specific terms (126):
- ADAM10 (ADAM metallopeptidase domain 10)
- ADAM9 (ADAM metallopeptidase domain 9)
- AGER (advanced glycosylation end-product specific receptor)
- AIF1 (allograft inflammatory factor 1)
- ANXA1 (annexin A1)
- ANXA3 (annexin A3)
- APP (amyloid beta precursor protein)
- AZU1 (azurocidin 1)
- BATF (basic leucine zipper ATF-like transcription factor)
- BATF2 (basic leucine zipper ATF-like transcription factor 2)
- BATF3 (basic leucine zipper ATF-like transcription factor 3)
- BTK (Bruton tyrosine kinase)
- C1QA (complement C1q A chain)
- C5AR1 (complement C5a receptor 1)
- CAMK4 (calcium/calmodulin dependent protein kinase IV)
- CAMP (cathelicidin antimicrobial peptide)
- CBL (Cbl proto-oncogene)
- CCL3 (C-C motif chemokine ligand 3)
- CCL5 (C-C motif chemokine ligand 5)
- CD93 (CD93 molecule)
- CHGA (chromogranin A)
- CLNK (cytokine dependent hematopoietic cell linker)
- CLU (clusterin)
- CRTC3 (CREB regulated transcription coactivator 3)
- CSF1 (colony stimulating factor 1)
- CSF2 (colony stimulating factor 2)
- CTSG (cathepsin G)
- CX3CL1 (C-X3-C motif chemokine ligand 1)
- CX3CR1 (C-X3-C motif chemokine receptor 1)
- CXCL6 (C-X-C motif chemokine ligand 6)
- CXCL8 (C-X-C motif chemokine ligand 8)
- CXCR1 (C-X-C motif chemokine receptor 1)
- CXCR2 (C-X-C motif chemokine receptor 2)
- DCSTAMP (dendrocyte expressed seven transmembrane protein)
- DHRS2 (dehydrogenase/reductase 2)
- DNASE1 (deoxyribonuclease 1)
- DNASE1L3 (deoxyribonuclease 1L3)
- DOCK2 (dedicator of cytokinesis 2)
- DYSF (dysferlin)
- EDN2 (endothelin 2)
- ENPP3 (ectonucleotide pyrophosphatase/phosphodiesterase 3)
- F2RL1 (F2R like trypsin receptor 1)
- FCAR (Fc alpha receptor)
- FCER1A (Fc epsilon receptor Ia)
- FCER1G (Fc epsilon receptor Ig)
- FCER2 (Fc epsilon receptor II)
- FCGR3A (Fc gamma receptor IIIa)
- FOXP1 (forkhead box P1)
- FPR2 (formyl peptide receptor 2)
- GNAI1 (G protein subunit alpha i1)
- GNAQ (G protein subunit alpha q)
- GPR15LG (G protein-coupled receptor 15 ligand)
- GRN (granulin precursor)
- GRP (gastrin releasing peptide)
- HAVCR2 (hepatitis A virus cellular receptor 2)
- HMGB1 (high mobility group box 1)
- HYAL2 (hyaluronidase 2)
- IFI35 (interferon induced protein 35)
- IFNG (interferon gamma)
- IFNGR1 (interferon gamma receptor 1)
- IFNGR2 (interferon gamma receptor 2)
- IGHE (immunoglobulin heavy constant epsilon)
- IL10 (interleukin 10)
- IL10RA (interleukin 10 receptor subunit alpha)
- IL13 (interleukin 13)
- IL15 (interleukin 15)
- IL1B (interleukin 1 beta)
- IL1R1 (interleukin 1 receptor type 1)
- IL1RAP (interleukin 1 receptor accessory protein)
- IL33 (interleukin 33)
- IL4 (interleukin 4)
- ITGAM (integrin subunit alpha M)
- ITGB2 (integrin subunit beta 2)
- JAK2 (Janus kinase 2)
- KARS1 (lysyl-tRNA synthetase 1)
- KIT (KIT proto-oncogene, receptor tyrosine kinase)
- KMT2E (lysine methyltransferase 2E (inactive))
- LBP (lipopolysaccharide binding protein)
- LCP2 (lymphocyte cytosolic protein 2)
- LILRA2 (leukocyte immunoglobulin like receptor A2)
- LYN (LYN proto-oncogene, Src family tyrosine kinase)
- MAPT (microtubule associated protein tau)
- MILR1 (mast cell immunoglobulin like receptor 1)
- MIR181C (microRNA 181c)
- MRGPRX2 (MAS related GPR family member X2)
- MT1G (metallothionein 1G)
- NFKBIZ (NFKB inhibitor zeta)
- NMI (N-myc and STAT interactor)
- NPY (neuropeptide Y)
- NR4A3 (nuclear receptor subfamily 4 group A member 3)
- PIK3CD (phosphatidylinositol-4,5-bisphosphate 3-kinase catalytic subunit delta)
- PIK3CG (phosphatidylinositol-4,5-bisphosphate 3-kinase catalytic subunit gamma)
- PLCG2 (phospholipase C gamma 2)
- PREX1 (phosphatidylinositol-3,4,5-trisphosphate dependent Rac exchange factor 1)
- PRG3 (proteoglycan 3, pro eosinophil major basic protein 2)
- PRKCD (protein kinase C delta)
- PYCARD (PYD and CARD domain containing)
- RAB44 (RAB44, member RAS oncogene family)
- RHOH (ras homolog family member H)
- S100A12 (S100 calcium binding protein A12)
- S100A13 (S100 calcium binding protein A13)
- SBNO2 (strawberry notch homolog 2)
- SCN11A (sodium voltage-gated channel alpha subunit 11)
- SLAMF1 (signaling lymphocytic activation molecule family member 1)
- SLC11A1 (solute carrier family 11 member 1)
- SLC18A2 (solute carrier family 18 member A2)
- SNAP23 (synaptosome associated protein 23)
- SNCA (synuclein alpha)
- SPACA3 (sperm acrosome associated 3)
- STK39 (serine/threonine kinase 39)
- STXBP2 (syntaxin binding protein 2)
- STXBP3 (syntaxin binding protein 3)
- SYK (spleen associated tyrosine kinase)
- TGFBR2 (transforming growth factor beta receptor 2)
- TLR1 (toll like receptor 1)
- TLR4 (toll like receptor 4)
- TLR6 (toll like receptor 6)
- TLR9 (toll like receptor 9)
- TMEM106A (transmembrane protein 106A)
- TNF (tumor necrosis factor)
- TRAF3IP2 (TRAF3 interacting protein 2)
- TREM2 (triggering receptor expressed on myeloid cells 2)
- UBD (ubiquitin like modifier D)
- VAMP2 (vesicle associated membrane protein 2)
- VAMP7 (vesicle associated membrane protein 7)
- WNK4 (WNK lysine deficient protein kinase 4)
